negative regulation of DNA metabolic process
Macaca mulatta, Gene Ontology annotations

Any process that stops, prevents, or reduces the frequency, rate or extent of the chemical reactions and pathways involving DNA.

Identifier: GO:0051053
Synonyms: down regulation of DNA metabolic process; down-regulation of DNA metabolic process; downregulation of DNA metabolic process; negative regulation of DNA metabolism
Parent terms: is a negative regulation of macromolecule metabolic process; is a negative regulation of nucleobase-containing compound metabolic process; is a regulation of DNA metabolic process
Regulates: negatively regulates DNA metabolic process
Child terms with annotated genes: negative regulation of DNA replication (15); negative regulation of telomere maintenance (29); negative regulation of DNA repair (32); negative regulation of DNA recombination (42); negative regulation of mitochondrial DNA metabolic process (1); negative regulation of DNA catabolic process (2); negative regulation of t-circle formation (3); negative regulation of DNA biosynthetic process (21)
Aspect: biological process
Evidence codes: IEA electronic annotation

Genes annotated directly (3):
- LIG3 (DNA ligase 3): involved in, IEA
- SUB1 (SUB1 regulator of transcription): involved in, IEA
- TP53 (tumor protein p53): involved in, IEA

Further genes annotated to more specific terms (95):
MSH6, FIGNL1, RIF1, TP53BP1, POLQ, DFFA, HMGA2, FIRRM, ANKRD1, DACH1, ERCC4, H1-3, XRCC1, HNRNPU, MAD2L2, EXOSC10, TERF1, HELB, C1QBP, CTC1, PARPBP, RAD17, LOC114678803, TIPIN, STN1,
SHLD1, FBH1, NBN, UBQLN4, DCP2, KMT5A, KLHL15, H1-8, DYNLL1, CYREN, KAT5, RADX, MSH3, RTEL1, ENPP7, GMNN, SENP3, POT1, XRCC5, ABL1, PDS5A, BLM, SOX7, PARP3, ERCC6,
ERCC1, GTPBP4, HSF1, FBXO5, CDT1, TSPYL2, SLX4, RPS3, RAD50, MRE11, WAPL, MSH2, CDKN1A, SMCHD1, TERF2, H1-1, SMG6, CGAS, ATR, CDK3, ACD, NAT10, TNKS2, ATM, H1-0,
TIMELESS, MAGEF1, H1-7, H1-10, DFFB, TERF2IP, TNKS, H1-5, TINF2, PIF1, NIBAN2, H1-6, H1-4, GNL3L, RNF169, FANCB, HNRNPA1, AUNIP, H1-2, PLK1
